Organism: Xenopus tropicalis
Source: Alliance of Genome Resources disease annotations
Evidence codes: IEA electronic annotation

Associated genes (4):
- cat.3 (catalase, gene 3): marker via orthology, IEA based on Cat (Rno)
- cat.2 (catalase, gene 2): marker via orthology, IEA based on Cat (Rno)
- cyb5a (cytochrome b5 type A (microsomal)): marker via orthology, IEA based on CYB5A (Hsa)
- cat (catalase, gene 1): marker via orthology, IEA based on Cat (Rno)

Further genes annotated to more specific terms (39):
- mhc1-uba6 (major histocompatibility complex, class 1, UB alpha chain, subfamily 6, member 1)
- mhc1-uba16 (major histocompatibility complex, class 1, UB alpha chain, subfamily 16, member 1)
- tgfb1 (transforming growth factor beta 1)
- mhc1-uba1.2 (major histocompatibility complex, class 1, UB alpha chain, subfamily 1, member 2)
- clu (clusterin)
- mhc1-uba13 (major histocompatibility complex, class 1, UB alpha chain, subfamily 13, member 1)
- mhc1-uda (major histocompatibility complex, class 1, UD alpha chain)
- mhc1-uba4 (major histocompatibility complex, class 1, UB alpha chain, subfamily 4)
- mhc1-uba5 (major histocompatibility complex, class 1, UB alpha chain, subfamily 5)
- mhc1-uba13.5 (major histocompatibility complex, class 1, UB alpha chain, subfamily 13, member 5)
- hspd1 (heat shock protein family D (Hsp60) member 1)
- mhc1-uaa (major histocompatibility complex, class I, UA alpha chain)
- mhc1-uba7.3 (major histocompatibility complex, class 1, UB alpha chain, subfamily 7, member 3)
- mhc1-uba7.4 (major histocompatibility complex, class 1, UB alpha chain, subfamily 7, member 4)
- mhc2-dab (major histocompatibility complex, class II, DA beta)
- mhc1-uba16.2 (major histocompatibility complex, class 1, UB alpha chain, subfamily 16 member 2)
- mhc1-uba12 (major histocompatibility complex, class 1, UB alpha chain, subfamily 12)
- mhc1-uba16.3 (major histocompatibility complex, class 1, UB alpha chain, subfamily 16, member 3)
- mhc1-uba13.4 (major histocompatibility complex, class 1, UB alpha chain, subfamily 13, member 4)
- mhc1-uba2.2 (major histocompatibility complex, class 1, UB alpha chain, subfamily 2, member 2)
- mhc1-uba14 (major histocompatibility complex, class 1, UB alpha chain, subfamily 14)
- mhc1-uba13.2 (major histocompatibility complex, class 1, UB alpha chain, subfamily 13, member 2)
- mhc1-uba15 (major histocompatibility complex, class 1, UB alpha chain, subfamily 15)
- gstm1 (glutathione S-transferase mu 1)
- il10 (interleukin 10)
- LOC101734387 (major histocompatibility complex class I-related gene protein-like)
- mr1l (major histocompatibility complex, class I-related like)
- mhc1-uba7.5 (major histocompatibility complex, class 1, UB alpha chain, subfamily 7, member 5)
- mhc1-uba13.3 (major histocompatibility complex, class 1, UB alpha chain, subfamily 13, member 3)
- LOC100490728 (major histocompatibility complex class I-related gene protein-like)
- tnf (tumor necrosis factor)
- mhc1-uba16.4 (major histocompatibility complex, class 1, UB alpha chain, subfamily 16, member 4)
- mhc1-uba2 (major histocompatibility complex, class 1, UB alpha chain, subfamily 2, member 1)
- nfkbiz (NFKB inhibitor zeta)
- mhc1-uca (major histocompatibility complex, class 1, UC alpha chain)
- mthfr (methylenetetrahydrofolate reductase (NAD(P)H))
- azgp1 (provisional) (alpha-2-glycoprotein 1, zinc-binding (provisional))
- mhc1-uba7.6 (major histocompatibility complex, class 1, UB alpha chain, subfamily 7, member 6)
- mhc1-uba7.2 (major histocompatibility complex, class 1, UB alpha chain, subfamily 7, member 2)

Disease: stomatitis
A mouth disease that is characterized by inflammation of the mouth and lips.
Identifier: DOID:9637
Synonyms: Oral Mucositides; Oral Mucositis; Oromucositides; Oromucositis; Stomatitides
Parent terms: is a mouth disease; is a lip disease
Child terms with annotated genes: Stevens-Johnson syndrome (35); aphthous stomatitis (30)
